GO term: system development
Species: Dictyostelium discoideum
Database: Gene Ontology annotations
Description: The process whose specific outcome is the progression of an organismal system over time, from its formation to the mature structure. A system is a regularly interacting or interdependent group of organs or tissues that work together to carry out a given biological process.
Identifier: GO:0048731
Parent terms: is a anatomical structure development; part of multicellular organism development
Child terms with annotated genes: nervous system development (1); reproductive system development (1)
Aspect: biological process
Evidence codes: IEA electronic annotation

Genes annotated directly: involved in, IEA (6):
DDB_G0280511, psmD7, asnS1, 5NT, glnS, rabggtb

Further genes annotated to more specific terms (2):
- u2af1 (CCHC-type zinc finger-containing protein)
- fsjA (rRNA -methyltransferase)
